cenpb
Homo sapiens, Harmonizome dataset GeneRIF Biological Term Annotations

centromere protein B, 80kDa. This gene product is a highly conserved protein that facilitates centromere formation. It is a DNA-binding protein that is derived from transposases of the pogo DNA transposon family. It contains a helix-loop-helix DNA binding motif at the N-terminus, and a dimerization domain at the C-terminus. The DNA binding domain recognizes and binds a 17-bp sequence (CENP-B box) in the centromeric alpha satellite DNA. This protein is proposed to play an important role in the assembly of specific centromere structures in interphase nuclei and on mitotic chromosomes. It is also considered a major centromere autoantigen recognized by sera from patients with anti-centromere antibodies. [provided by RefSeq, Jul 2008] (NCBI Entrez Gene Database, 1059)

Set type: biological term
Association: gene-biological term associations from literature-supported statements describing functions of genes
Measurement: association by literature curation

Genes (11):
- CCR3 (C-C motif chemokine receptor 3)
- CENPA (centromere protein A)
- CENPB (centromere protein B)
- CENPC (centromere protein C)
- CENPE (centromere protein E)
- CENPF (centromere protein F)
- CXCL8 (C-X-C motif chemokine ligand 8)
- EGFR (epidermal growth factor receptor)
- NEWENTRY
- PARP1 (poly(ADP-ribose) polymerase 1)
- TIGD3 (tigger transposable element derived 3)
